# AC129929.5

Organism: Homo sapiens
Source: miEAA, NPInter mature

microRNAs (8):
hsa-miR-218-1-3p, hsa-miR-299-3p, hsa-miR-3064-3p, hsa-miR-342-3p, hsa-miR-370-3p, hsa-miR-374c-5p, hsa-miR-6504-3p, hsa-miR-665
